GO term: methionyl-tRNA formyltransferase activity
Species: Pseudomonas aeruginosa PAO1
Database: Gene Ontology annotations
Description: Catalysis of the reaction: 10-formyltetrahydrofolate + L-methionyl-tRNA + H2O = tetrahydrofolate + N-formylmethionyl-tRNA.
Identifier: GO:0004479
Parent terms: is a hydroxymethyl-, formyl- and related transferase activity; is a catalytic activity, acting on a tRNA
Aspect: molecular function
Evidence codes: IBA biological aspect of ancestor; IEA electronic annotation; ISS sequence or structural similarity

Genes annotated directly (1):
- fmt (methionyl-tRNA formyltransferase): enables, IEA; IBA; ISS PMID:6989606
